Organism: Homo sapiens
Source: Rat Genome Database disease ontology annotations
Evidence codes: IAGP association of genotype and phenotype

Genes annotated directly (1):
- KMT5B (lysine methyltransferase 5B): IAGP from ClinVar

Disease: Urachal Cyst
Cyst occurring in a persistent portion of the urachus, presenting as an extraperitoneal mass in the umbilical region. It is characterized by abdominal pain, and fever if infected. It may rupture, leading to peritonitis, or it may drain through the umbilicus.
Identifier: DOID:9008957
Synonyms: Umbilical Cyst; Umbilical Cysts; Urachal Cysts
Parent terms: is a Cysts
